Organism: Mus musculus
Source: Enrichr library MGI Mammalian Phenotype 2017
Set type: genes associated with a phenotype

Genes (16):
- Smad6 (SMAD family member 6)
- Nkx2-5 (NK2 homeobox 5)
- Avpr1a (arginine vasopressin receptor 1A)
- Dll4 (delta like canonical Notch ligand 4)
- Pkp2 (plakophilin 2)
- Nrg1 (neuregulin 1)
- Csk (c-src tyrosine kinase)
- Braf (B-Raf proto-oncogene, serine/threonine kinase)
- Mapk14 (mitogen-activated protein kinase 14)
- Slc8a1 (solute carrier family 8 (sodium/calcium exchanger), member 1)
- Tfpi (tissue factor pathway inhibitor)
- Hand2 (heart and neural crest derivatives expressed 2)
- Fendrr (Foxf1 adjacent non-coding developmental regulatory RNA)
- Ccm2 (cerebral cavernous malformation 2)
- Lama4 (laminin, alpha 4)
- Erbb3 (erb-b2 receptor tyrosine kinase 3)

Gene list: MP:0001633 poor circulation
